Kinase: MTOR (mechanistic target of rapamycin kinase)
Species: Homo sapiens
Database: KEA3, mentha library
Content: binding partners from mentha

Interacting proteins (160):
USP9X RPS6 CFP EIF3F GNB2 CD274 RHEB SMDT1 YWHAQ TPCN1 PRKCD FKBP1A MLXIP GNB5 BRAT1 AMBRA1 NTRK3 PPP2R2A TTI1 RPS16 MLST8 STK38 PRR5 HTR6 MLXIPL
GNG2 RPS6KB1 TRAF2 SCN3B LAMTOR2 EIF4EBP1 SHMT2 HNRNPD NAF1 NFKBIA YEATS4 LYPD3 PDPK1 NBN RRAGB HSPA4 IKBKG SIRT7 TERF1 CDC37 MAPK8 MTA2 FKBP8 XPO6 RP2
VIPR2 RACK1 LAMTOR5 THADA RHEBL1 PA2G4 TERT ULK1 RPL5 SUMO1 TNFAIP3 NT5E MAP3K3 DCP2 VPS16 RAB1A LAMTOR1 CHUK SCN2B PACC1 RPS9 AKT1S1 MTMR3 RPL26 PRKAR1A
UBQLN1 EIF4EBP2 GADD45A PML MAF1 METAP2 TRAF6 RUVBL1 SIRT1 EGFR GSK3B CLIP1 NCBP1 LLGL2 ILK BRCA1 ZSCAN26 GPHN CD83 ASPM EIF3C PLD2 EIF4E NXF1 DPEP1
PRKN VCP CA14 RAP2A SGK1 MOV10 TPCN2 FBXO8 BSG LEFTY1 PIH1D1 HTT TP53 YWHAZ XPO4 BCL2L1 STAT1 NPY2R RUVBL2 PRR5L RICTOR PREX1 FBXW7 ABL1 RPTOR
DEPTOR PREX2 BAG6 IKBKB RPL23A PDIA3 SQSTM1 RAP1A RRAGD EIF3B LRPAP1 SGTB AKT1 VSIG2 TELO2 CD244 DDB1 RPL23 RRAGC SEPTIN2 ZNRF2 SYNCRIP LARS1 RPL7 GNB3
MAPKAP1 PDK1 PRKAA1 IRS1 STAT3 PRKCA GNB1 LAMTOR4 GTF3C1 MTOR
